# FLUBENDAZOLE

Organism: Homo sapiens
Source: Probes & Drugs

Targets (14):
- TUBB (tubulin beta class I): inhibitor
- RXFP1 (relaxin family peptide receptor 1): biochemical pActivity 4.6
- TUBA4A (tubulin alpha 4a): inhibitor
- TUBA1A (tubulin alpha 1a): inhibitor
- MAPK1 (mitogen-activated protein kinase 1): biochemical pActivity 5.0
- TUBA8 (tubulin alpha 8): inhibitor
- TUBA3E (tubulin alpha 3e): inhibitor
- TUBB1 (tubulin beta 1 class VI): inhibitor
- KDR (kinase insert domain receptor): biochemical pActivity 6.41
- ADORA3 (adenosine A3 receptor): biochemical pActivity 5.06
- PTGS1 (prostaglandin-endoperoxide synthase 1): biochemical pActivity 5.66
- TUBA3D (tubulin alpha 3d): inhibitor
- TUBA1B (tubulin alpha 1b): inhibitor
- TUBA1C (tubulin alpha 1c): inhibitor
